Organism: Homo sapiens
Source: Harmonizome dataset HMDB Metabolites of Enzymes
Set type: metabolite
Association: protein-metabolite associations by manual literature curation
Measurement: association by literature curation

Genes (34):
APOE, PNPLA4, APOB, LPL, PNLIP, MGLL, PLB1, LIPE, APOA1, SLC27A1, CETP, APOA5, LIPC, CPT1A, DGAT1, MOGAT3, CPT1B, LIPA, CD36, MTTP, PNLIPRP1, CEL, PNPLA3, LIPG, DGAT2,
MOGAT1, CPT2, MOGAT2, PNLIPRP2, APOC3, APOA4, CES1, P4HB, LIPF

Set: TG(18:0/18:3(9Z,12Z,15Z)/18:1(11Z))
Link: http://www.hmdb.ca/metabolites/HMDB45295
